# pln

Organism: Homo sapiens
Source: Harmonizome dataset GeneRIF Biological Term Annotations
Set type: biological term
Association: gene-biological term associations from literature-supported statements describing functions of genes
Measurement: association by literature curation

phospholamban. The protein encoded by this gene is found as a pentamer and is a major substrate for the cAMP-dependent protein kinase in cardiac muscle. The encoded protein is an inhibitor of cardiac muscle sarcoplasmic reticulum Ca(2+)-ATPase in the unphosphorylated state, but inhibition is relieved upon phosphorylation of the protein. The subsequent activation of the Ca(2+) pump leads to enhanced muscle relaxation rates, thereby contributing to the inotropic response elicited in heart by beta-agonists. The encoded protein is a key regulator of cardiac diastolic function. Mutations in this gene are a cause of inherited human dilated cardiomyopathy with refractory congestive heart failure. [provided by RefSeq, Jul 2008] (NCBI Entrez Gene Database, 5350)

Genes (8):
- PLN (phospholamban)
- LMNA (lamin A/C)
- TGFB1 (transforming growth factor beta 1)
- SLN (sarcolipin)
- ATP2A1 (ATPase sarcoplasmic/endoplasmic reticulum Ca2+ transporting 1)
- CAMK2G (calcium/calmodulin dependent protein kinase II gamma)
- PPP1R1A (protein phosphatase 1 regulatory inhibitor subunit 1A)
- ATP2A2 (ATPase sarcoplasmic/endoplasmic reticulum Ca2+ transporting 2)
